Organism: Mus musculus
Source: TFLink, small-scale evidence

Targets (2):
- Hes1 (hes family bHLH transcription factor 1): inferred by curator [TRRUST]; PMID 29087512, 10851137
- Htr1a (5-hydroxytryptamine (serotonin) receptor 1A): inferred by curator [TRRUST]; PMID 29087512, 18499474

Transcription factor: Hes6 (hairy and enhancer of split 6)
